Organism: Pseudomonas aeruginosa PAO1
Source: iModulonDB, dataset precise411
Method: independent component analysis of an RNA expression compendium
Expression variance explained: 0.23%

Member genes:
- PA1336: two-component sensor [Signal transduction mechanisms]
- ansB (PA1337): glutaminase-asparaginase [Amino acid transport and metabolism]
- ggt (PA1338): gamma-glutamyltranspeptidase [Cell wall/membrane/envelope biogenesis]
- PA1339: amino acid ABC transporter ATP binding protein [Amino acid transport and metabolism]
- PA1340: amino acid ABC transporter permease [Inorganic ion transport and metabolism]
- PA1341: amino acid ABC transporter permease [Inorganic ion transport and metabolism]
- PA1342: ABC transporter [Amino acid transport and metabolism]

iModulon: AauR iModulon
Regulator: AauR
Function: D-Glutamate transport
Category: Amino Acid and Nucleotide Biosynthesis
Overlap with the known regulon: precision 57%, recall 100%
